Beta-Alanine (HMDB00056)
Homo sapiens, Enrichr library HMDB Metabolites

Set type: enzymes and proteins linked to a metabolite
Resource: http://www.hmdb.ca/downloads

Genes (12):
- ABAT (4-aminobutyrate aminotransferase)
- GAD1 (glutamate decarboxylase 1)
- ALDH9A1 (aldehyde dehydrogenase 9 family member A1)
- ALDH1B1 (aldehyde dehydrogenase 1 family member B1)
- ALDH3A2 (aldehyde dehydrogenase 3 family member A2)
- ALDH2 (aldehyde dehydrogenase 2 family member)
- GAD2 (glutamate decarboxylase 2)
- CNDP1 (carnosine dipeptidase 1)
- SLC6A6 (solute carrier family 6 member 6)
- UPB1 (beta-ureidopropionase 1)
- ALDH1A3 (aldehyde dehydrogenase 1 family member A3)
- ALDH7A1 (aldehyde dehydrogenase 7 family member A1)
